CBC411 (AHCTF1)
Homo sapiens, Harmonizome dataset NURSA Protein Complexes

Set type: protein complex
Association: protein-protein complex associations by identification of protein in complex recovered using IP-MS
Measurement: protein complex by immuno-precipitation followed by mass spectrometry

Genes (240):
UTP18, POLR1A, TRIM45, EXOSC6, TUBA1C, EIF5B, TOP1, U2AF1, RPL7A, RPS8, CCT8, NCOR1, MIOS, MSH6, SCAF8, FHL3, EFTUD2, PRDX2, DDX5, SPTBN1, DDB1, MAP4K5, SMAD9, WDR82, KHDRBS1,
NCOA6, EML3, HSPA1L, ZFR, KIFC3, SF3B3, HSPA4, RPLP2, ANXA2, GTF2I, RFC2, B3GLCT, EEF1A1, KIDINS220, ASXL2, LMNA, EEF1A2, ERCC3, ZBTB40, HSPA1B, NONO, ACTG1, HNRNPR, RPL11, NDE1,
TAF10, RBM25, TBL3, PTBP1, RPL10A, EIF2S1, RUVBL1, UPF1, TRIM39, MED13, MKI67, GTF2IRD2B, SF3B1, FKBP7, ANKRD53, SPACA7, EEF1G, DHX33, DDX21, RPL13, MUC16, SNRNP40, SMCHD1, TARDBP, MYO18A,
PRDX1, HSP90AB1, RAD50, DDX46, SEPTIN2, SLTM, C4B, ITPKA, RFC3, TCOF1, EXOSC9, RPLP1, KAT7, SEH1L, TET1, RACGAP1, DIDO1, HAL, DCD, RPL30, PDCD10, BLM, SMARCC2, PCBP1, RFC5,
ANLN, RBM39, TUBB4B, PRC1, SF3B2, DST, NUP133, MATR3, TRIM21, DMAP1, HNRNPA2B1, EXOSC8, ELOA, ZFP91, TUBB, EPM2A, CEP170, VIM, ACTG2, RPS3, RAVER1, DHX38, UBE4B, NUP160, NAT10,
NUP85, ARAF, TOP2A, SMARCA5, SFPQ, PAXIP1, NFAT5, POLDIP3, SEPTIN7, SEPTIN9, EWSR1, HDAC3, RASD1, EXOSC4, RPL3, SEPTIN8, H1-10, RFC1, SETX, KIF5C, SNU13, EXOSC10, HSP90AA1, ARHGEF17, HNRNPU,
ZNF185, CAPG, SEPTIN10, TMPO, PRPF40A, NUP98, RPS18, NHSL3, MED12, SACS, NPM1, HNRNPA3, API5, AHCTF1, FNBP4, RFC4, TOP2B, PLOD1, BASP1, TUBB2A, RIF1, PSMB5, WDR5, COIL, CDC42BPA,
NOLC1, MAD1L1, UBAP2L, UBTF, ADGRV1, HSPA5, AHNAK, MAPK1, DDX3Y, PARP1, PSPC1, MED23, KIF23, WDR7, TOPBP1, TUBA3E, LASP1, POLR1C, HNRNPM, RPS14, RPL8, YWHAZ, SNRNP200, HCFC1, HNRNPK,
PDS5A, MED4, RPRD2, DSP, HNRNPA1, HSPA2, NUP107, HEATR1, WIZ, CCAR2, RPS13, SMC1A, DDIT4, HSPA6, CNOT1, PLOD3, HSPB1, RPL31, DDX39A, CEP135, NDRG1, RPLP0, HNRNPF, PRPF8, PRPF6,
MYG1, TUBB6, PRPF19, TARS3, SEPTIN6, RPL27, PRKDC, VGF, HSPA8, XRCC5, DDX17, NUMA1, RPL12, SLC35F3, NOP56
